Organism: Caenorhabditis elegans
Source: WormBase phenotype annotations

Genes whose perturbation gives this phenotype (7):
- aspm-1 (Calponin-homology (CH) domain-containing protein): (RNAi) WBPaper00032910
- cls-2 (Protein CLASP-2;TOG domain-containing protein): (RNAi) WBPaper00037073
- cmd-1 (Calmodulin;EF-hand domain-containing protein): (RNAi) WBPaper00032910
- hcp-1 (HoloCentric chromosome binding Protein): (RNAi) WBPaper00037073
- hcp-2 (HoloCentric chromosome binding Protein): (RNAi) WBPaper00037073
- klp-19 (Kinesin-like protein klp-19): (RNAi) WBPaper00037073
- unc-116 (Kinesin heavy chain): (RNAi) WBPaper00025176

Further genes annotated to more specific terms (22):
air-2, bir-1, car-1, cdc-25.1, cdc-48.1, cdc-48.2, dhc-1, goa-1, gpa-16, gpr-1, gpr-2, K06A5.2, kca-1, klc-1, klc-2, let-92, lin-5, mei-1, mei-2, paa-1, Y110A7A.9, ZC262.7

Phenotype: meiotic spindle defective
Cells undergoing meiosis exhibit defects in the overall function or activity of the meiotic spindle.
Identifier: WBPhenotype:0001868
Parent terms: is a meiosis variant
Child terms with annotated genes: meiotic spindle defective early emb (11); meiotic spindle positioning defective (12); meiotic spindle rotation defective (4); meiotic spindle assembly defective (5)
